Organism: Danio rerio
Source: Alliance of Genome Resources disease annotations
Evidence codes: IEA electronic annotation

Associated genes (1):
- rras2 (RAS related 2): implicated via orthology, IEA based on RRAS2 (Hsa)

Disease: Noonan syndrome 12
A Noonan syndrome characterized by macrocephaly, facial anomalies including hypertelorism, downslanting palpebral fissures, and low-set ears, and other Noonan syndrome features that has material basis in heterozygous mutation in the RRAS2 gene on chromosome 11p15.2.
Identifier: DOID:0112170
Synonyms: NS12; RRAS2-RELATED CONDITION
Parent terms: is a autosomal dominant disease; is a Noonan syndrome
